Organism: Homo sapiens
Source: Enrichr library ARCHS4 TFs Coexp
Set type: genes whose expression correlates most with the named gene across public RNA-seq samples
Resource: http://amp.pharm.mssm.edu/archs4

Genes (299):
AC013461.1, ACTA1, ACTN2, ACTN3, ADPRHL1, ADSS1, AFG3L2, AGL, ALPK3, AMPD1, ANAPC1, ANKRD2, ANKRD23, ANLN, APOBEC2, ART1, ASB1, ASB10, ASB2, ASXL2, ATP2A1, ATP2A2, BLTP2, BTBD1, C10orf71,
CA3, CACNA1S, CACNG1, CALR, CAND2, CANX, CAPN3, CARM1, CASQ1, CAV3, CCT5, CDC25C, CH17-472G23.4, CKM, CKMT2, CLCN1, CLIC5, CLPTM1L, CLUH, CMYA5, CNOT1, COQ8A, CORO6, COX6A2, COX7A1,
CPS1, CSRP3, DAZAP1, DCAF6, DDB1, DDIT4L, DES, DHRS7C, DLST, DNASE1L1, DROSHA, DUSP13B, DUSP29, DUSP3, DVL1, ECPAS, EHBP1L1, EIF3B, EIF4B, EIF4G1, ENO3, ESRRA, ESYT1, ESYT2, ETF1,
FBP2, FBXO40, FHIP1A, FHL1, FHL3, FHOD1, FITM1, FLII, FLNC, FUBP3, FYCO1, GALNT2, GANAB, GCN1, GLP2R, GPD1L, GSPT1, GTF3C1, GYS1, HDGF, HDLBP, HECTD1, HJV, HMGA1P2, HNRNPL,
HNRNPU, HOXC10, HRC, HSPA9, HSPB6, IARS2, ICE1, ICMT, ILRUN, INCENP, INPPL1, IPO5, IPO7, IQGAP1, JPH1, JPH2, KCNJ12, KCNS3, KIF13A, KIF1C, KIF24, KLHL31, KLHL38, KLHL40, KLHL41,
KPNB1, KTN1, LDB3, LMNB1, LMOD2, LRPPRC, LRRC14B, LRRC20, LRRC30, LRRC39, MACROD1, MB, MFN2, MLEC, MSS51, MUSK, MYADML2, MYBPC1, MYBPC2, MYF6, MYH2, MYH7, MYL1, MYL11, MYL2,
MYL3, MYLK2, MYO18A, MYO18B, MYO1E, MYOM1, MYOM2, MYOM3, MYOT, MYOZ1, MYOZ2, MYOZ3, MYPN, NAA50, NCAPD2, NDUFS1, NEB, NEK3, NFE2L1, NGLY1, NMRK2, NOP14, NOP9, NRAP, NSUN2,
NT5C1A, NUFIP2, NUP153, NUP188, NUP205, OBSCN, OGDH, OSBP, PABPC4, PACSIN3, PDE4D, PDLIM3, PDS5A, PEBP4, PERM1, PFKFB1, PFKM, PGAM2, PGM1, PHKA1, PKM, PLPP7, PPDPFL, PPP1R3A, PPP1R3C,
PPTC7, PRKAB2, PRKAG3, PRKDC, PROB1, PTP4A3, PTPN11, PYGM, RACGAP1, RAD23B, RBM24, RCC1L, RCC2, RP11-766F14.2, RPL3L, RPL7P3, RPTOR, RYR1, S100A1, SCN4A, SDHA, SENP3, SERBP1, SETD7, SGCA,
SGCG, SH3BGR, SHISA4, SLC38A2, SLK, SLN, SMCO1, SMPX, SMTNL1, SMTNL2, SMYD1, SND1, SNTA1, SNX33, SPEG, SRL, SRSF1, STAC3, STT3B, STYXL2, SVIL, SYNPO, SYPL2, TARS1, TBC1D4,
TCAP, TCEA3, TEAD1, TEAD4, TFDP1, TMEM38A, TMEM52, TMOD4, TNNC1, TNNC2, TNNI2, TNNT1, TNNT3, TNPO1, TPM2, TPM3, TRDN, TRIM54, TRIM63, TRIP10, TRIP12, TRIP13, TTN, TXLNB, UBA2,
UBE3C, UBFD1, UCP3, UGGT1, UHMK1, UNC45B, USO1, USP13, USP19, USP24, VCP, VDAC1, VGLL2, XIRP1, XIRP2, XPO1, XPO4, YAP1, YBX1, YBX3, ZDHHC7, ZFP91, ZHX1, ZNF106

Gene set: CUL4A human tf ARCHS4 coexpression
